Disease: carotid stenosis
Species: Mus musculus
Database: Rat Genome Database disease ontology annotations
Description: Narrowing or stricture of any part of the CAROTID ARTERIES, most often due to atherosclerotic plaque formation. Ulcerations may form in atherosclerotic plaques and induce THROMBUS formation. Platelet or cholesterol emboli may arise from stenotic carotid lesions and induce a TRANSIENT ISCHEMIC ATTACK; CEREBROVASCULAR ACCIDENT; or temporary blindness (AMAUROSIS FUGAX). (From Adams et al., Principles of Neurology, 6th ed, pp 822-3)
Identifier: DOID:13001
Synonyms: Carotid Artery Narrowing; Carotid Artery Narrowings; Carotid Artery Plaque; Carotid Artery Plaques; Carotid Artery Stenoses; Carotid Artery Stenosis
Parent terms: is a carotid artery disease; is a Arterial Occlusive Diseases
Child terms with annotated genes: Carotid Atherosclerosis (17)
Evidence codes: IAGP association of genotype and phenotype; IEP expression pattern; IMP mutant phenotype; ISO sequence orthology

Genes annotated directly (29):
- Apoe (apolipoprotein E): ISO from CTD PMID:17243563
- Clec11a (C-type lectin domain family 11, member a): ISO from CTD PMID:26564003
- Cnp (2',3'-cyclic nucleotide 3' phosphodiesterase): ISO PMID:17936728
- Cxcl9 (C-X-C motif chemokine ligand 9): ISO from CTD PMID:26564003
- F2 (coagulation factor II): ISO PMID:15748240
- Fabp2 (fatty acid binding protein 2, intestinal): ISO PMID:16013194
- Fasl (Fas ligand): ISO PMID:14739407
- Gpx1 (glutathione peroxidase 1): IMP PMID:23426106
- Il4 (interleukin 4): treatment, ISO PMID:20498142
- Itgb3 (integrin beta 3): IMP PMID:15007005
- Mfn2 (mitofusin 2): treatment, ISO PMID:15322553
- Mmp14 (matrix metallopeptidase 14 (membrane-inserted)): IAGP PMID:16147977
- Mmp1a (matrix metallopeptidase 1a (interstitial collagenase)): ISO PMID:12364729
- Mmp1b (matrix metallopeptidase 1b (interstitial collagenase)): ISO PMID:12364729
- Mmp2 (matrix metallopeptidase 2): IEP PMID:16147977
- Mmp3 (matrix metallopeptidase 3): ISO PMID:12364729
- Mt2 (metallothionein 2): ISO PMID:17622311
- Mthfr (methylenetetrahydrofolate reductase): ISO PMID:15748240
- Nr1h3 (nuclear receptor subfamily 1, group H, member 3): ISO PMID:16311343
- Pkd2 (polycystin 2, transient receptor potential cation channel): ISO from ClinVar PMID:25741868
- Pla2g7 (phospholipase A2, group VII (platelet-activating factor acetylhydrolase, plasma)): severity, ISO PMID:22075154
- Plekho2 (pleckstrin homology domain containing O2): ISO from ClinVar PMID:25741868
- Procr (protein C receptor, endothelial): ISO PMID:21903947
- Ptgis (prostaglandin I2 (prostacyclin) synthase): ISO PMID:28704403
- Spp1 (secreted phosphoprotein 1): ISO from CTD PMID:26564003
- Tlr2 (toll-like receptor 2): treatment, ISO PMID:22167462
- Tlr4 (toll-like receptor 4): treatment, ISO PMID:22167462
- Tnfrsf11b (tumor necrosis factor receptor superfamily, member 11b (osteoprotegerin)): ISO from CTD PMID:26564003
- Vcam1 (vascular cell adhesion molecule 1): ISO PMID:19958991

Shown not to apply (1):
- Il10 (interleukin 10): no association, ISO PMID:16804000

Further genes annotated to more specific terms (16):
Agxt2, Hrg, Rbp4, Phactr1, Ccn1, Fto, Fgf21, Sirt1, Ifnb1, Hspa1b, Gpx3, Mmp9, Glul, Itln1, Kmt2d, Pcsk5
